Relations of Homo sapiens PAX2 in curated interaction databases, through Pathway Commons

PAX2 interacts with ARID1B (IntAct/BioGRID) [PMID 35140242]; ARID4B (IntAct/BioGRID) [PMID 35140242]; ATXN1 (IntAct/BioGRID) [PMID 35140242]; ATXN1L (IntAct/BioGRID) [PMID 35140242]; BBS1 (IntAct/BioGRID) [PMID 18000879]; BBS2 (IntAct/BioGRID) [PMID 18000879]; BBS4 (IntAct/BioGRID) [PMID 18000879]; BBS7 (IntAct/BioGRID) [PMID 18000879]; BCL9 (IntAct/BioGRID) [PMID 35140242]; BCOR (IntAct/BioGRID) [PMID 35140242]; BEX1 (IntAct/BioGRID) [PMID 25640309]; BLID (IntAct/BioGRID) [PMID 25640309]; BRCA1 (BioGRID) [PMID 21880590]; BRD7 (IntAct/BioGRID) [PMID 35140242]; BRMS1L (IntAct/BioGRID) [PMID 35140242]; CHD7 (IntAct/BioGRID) [PMID 35140242]; CIC (IntAct/BioGRID) [PMID 35140242]; DCAF7 (IntAct/BioGRID) [PMID 35140242]; DNTTIP1 (IntAct/BioGRID) [PMID 35140242]; DPF1 (IntAct/BioGRID) [PMID 35140242]; FBRSL1 (IntAct/BioGRID) [PMID 35140242]; FOXP1 (IntAct/BioGRID) [PMID 35140242]; FOXP4 (IntAct/BioGRID) [PMID 35140242]; GLCE (IntAct/BioGRID) [PMID 25640309]; GPS2 (IntAct/BioGRID) [PMID 35140242].
PAX2 interacts with GSE1 (IntAct/BioGRID) [PMID 35140242]; HIVEP1 (IntAct/BioGRID) [PMID 35140242]; HMG20B (IntAct/BioGRID) [PMID 35140242]; HNF1B (BioGRID) [PMID 35140242]; ID2 (HPRD) [PMID 11134340]; IL13RA2 (IntAct/BioGRID) [PMID 25640309]; KDM2B (IntAct/BioGRID) [PMID 35140242]; KDM6A (IntAct/BioGRID) [PMID 35140242]; KLK6 (IntAct/BioGRID) [PMID 25640309]; KLK9 (IntAct/BioGRID) [PMID 25640309]; KMT2C (IntAct/BioGRID) [PMID 35140242]; KMT2D (IntAct/BioGRID) [PMID 35140242]; LMX1B (IntAct) [PMID 15785774]; MAPK8 (BioGRID/HPRD) [PMID 11700324]; MAPK8IP1 (BioGRID/HPRD) [PMID 11700324]; MGA (IntAct/BioGRID) [PMID 35140242]; MIDEAS (IntAct/BioGRID) [PMID 35140242]; MKRN2 (BioGRID) [PMID 32460013]; MORC4 (IntAct/BioGRID) [PMID 35140242]; MRC2 (IntAct/BioGRID) [PMID 25640309]; NCOA3 (IntAct/BioGRID) [PMID 35140242]; NCOR2 (IntAct/BioGRID) [PMID 35140242]; NFIA (IntAct/BioGRID) [PMID 35140242]; NFIB (IntAct/BioGRID) [PMID 35140242]; NFIC (IntAct/BioGRID) [PMID 35140242].
PAX2 interacts with NFIX (BioGRID) [PMID 35140242]; NKX2-4 (IntAct/BioGRID) [PMID 35140242]; NR2C2 (IntAct/BioGRID) [PMID 35140242]; NSD3 (IntAct/BioGRID) [PMID 25640309]; PAX5 (BioGRID) [PMID 35140242]; PAX8 (BioGRID) [PMID 33961781]; PAXIP1 (IntAct/BioGRID/HPRD) [PMID 10908331, 35140242]; PCGF1 (IntAct/BioGRID) [PMID 35140242]; PCGF5 (IntAct/BioGRID) [PMID 35140242]; POGZ (IntAct/BioGRID) [PMID 35140242]; POU2F1 (IntAct/BioGRID) [PMID 35140242]; PRDM14 (IntAct/BioGRID) [PMID 25640309]; PRR12 (IntAct/BioGRID) [PMID 35140242]; RASL10B (IntAct/BioGRID) [PMID 25640309]; RB1 (BioGRID/HPRD) [PMID 12200151]; SATB2 (IntAct/BioGRID) [PMID 35140242]; SFRP2 (HPRD) [PMID 14561758]; SNAI1 (IntAct/BioGRID) [PMID 25640309]; SSBP1 (IntAct/BioGRID) [PMID 35140242]; TLE1 (IntAct/BioGRID) [PMID 35140242]; TLE3 (IntAct/BioGRID) [PMID 35140242]; TLE5 (IntAct/BioGRID) [PMID 35140242]; TOP3B (BioGRID) [PMID 35748872]; TRIM25 (IntAct/BioGRID) [PMID 25640309]; TRPS1 (IntAct/BioGRID) [PMID 35140242].
PAX2 interacts with VHL (BioGRID) [PMID 35920196]; VPS45 (IntAct/BioGRID) [PMID 25640309]; WT1 (HPRD) [PMID 14603255]; ZFHX4 (IntAct/BioGRID) [PMID 35140242]; ZHX1 (IntAct/BioGRID) [PMID 35140242]; ZHX2 (IntAct/BioGRID) [PMID 35140242]; ZNF608 (IntAct/BioGRID) [PMID 35140242]; ZNF609 (IntAct/BioGRID) [PMID 35140242]; ZNF703 (IntAct/BioGRID) [PMID 35140242].